# glutamate receptor signaling pathway (GO:0007215)

Organism: Caenorhabditis elegans
Source: WormEnrichr library Coexpression Predicted GO Biological Process 2018
Set type: genes predicted for the term from their co-expression with genes already linked to it

Genes (200):
cat-1, lin-2, gar-2, pkc-2, kcc-2, rig-6, kin-29, unc-73, trk-1, acy-2, kin-1, trp-1, rbf-1, ubc-17, qui-1, snf-11, unc-80, klu-1, pde-1, odr-3, cccp-1, lron-14, aat-5, dop-5, glr-5,
ida-1, nhr-6, camt-1, ckk-1, cdka-1, unc-13, gcy-22, flp-9, eat-4, mec-2, dgk-1, clip-1, zfh-2, pde-3, kin-2, madd-4, che-12, unc-49, unc-58, egl-21, unc-104, sem-4, mca-3, unc-16, unc-8,
npr-18, pkc-1, bug-1, lgc-56, abts-3, mec-18, gbb-1, che-3, flp-18, twk-39, unc-18, dlk-1, nep-2, slo-2, saeg-1, ptb-1, tbc-16, F21D12.3, gcy-32, unc-17, tyra-3, cab-1, gbb-2, sad-1, dkf-2,
dop-1, olrn-1, nca-2, rund-1, pde-6, sulp-1, gar-1, ceh-18, cca-1, exc-7, plx-2, snt-1, egl-10, lgc-46, cha-1, egl-36, grk-2, jnk-1, gar-3, gpa-3, tpa-1, syd-1, nlp-14, daf-5, cfi-1,
npr-16, unc-14, tom-1, dyc-1, dop-3, ptp-3, unc-25, rab-3, lgc-50, gcy-28, scd-2, nlg-1, lgc-39, npr-3, tag-180, ccb-1, tax-6, rga-6, unc-7, gsa-1, lin-14, mec-9, unc-77, flp-1, B0198.3,
marc-5, cpna-5, feh-1, frm-3, sng-1, mec-4, hda-4, dop-2, gcy-8, pde-4, trp-2, ist-1, M03C11.1, unc-41, F54C9.7, npr-28, unc-43, aex-3, ubc-21, egl-8, ncx-4, unc-47, gpa-7, jph-1, unc-10,
gpcp-1, unc-79, mec-1, aex-6, daf-37, acy-1, egl-19, cmk-1, gcy-15, pdfr-1, unc-53, unc-31, tmc-1, unc-70, unc-36, sta-1, rimb-1, glc-3, slo-1, tbc-8, cal-4, lgc-38, unc-64, cdkl-1, unc-2,
ptl-1, lad-2, plc-1, amt-3, dyn-1, ckr-2, snt-4, acr-2, F10E7.9, sol-1, lgc-58, unc-9, egl-2, unc-82, cho-1, twk-17, unc-103, twk-43, mef-2, gnrr-4, sbt-1, glr-3, hif-1, avr-14, mapk-15
